# ventral trunk neural crest cell migration

Organism: Homo sapiens
Source: Harmonizome dataset GO Biological Process Annotations 2015
Set type: biological process

The movement of trunk neural crest cells from the neural tube, travelling ventrally through the anterior half of each sclerotome. Trunk neural crest cells that remain in the sclerotome form the dorsal root ganglia containing the sensory neurons. Trunk neural crest cells that continue more ventrally form the sympathetic ganglia, the adrenal medulla, and the nerve clusters surrounding the aorta. (Gene Ontology, GO_0036486)

Genes (3):
- NRP1 (neuropilin 1)
- SEMA3A (semaphorin 3A)
- SEMA3F (semaphorin 3F)

Link: http://amigo.geneontology.org/amigo/term/GO:0036486
